Organism: Mus musculus
Source: CellMarker 2.0
Tissue: Hippocampus
Condition: normal

Marker genes (3):
- Bmx (BMX non-receptor tyrosine kinase): experiment (PMID 32234477)
- Efnb2 (ephrin B2): experiment (PMID 32234477)
- Vegfc (vascular endothelial growth factor C): experiment (PMID 32234477)

Cell type: Artery cell, Hippocampus
Cell Ontology: CL:1001045
Papers: Brain Endothelial Cells Are Exquisite Sensors of Age-Related Circulatory Cues. Cell reports 2020 (PMID 32234477)
